negative regulation of mitotic cell cycle, embryonic
Gallus gallus, Gene Ontology annotations

Any process that stops, prevents or reduces the rate or extent of progression through the embryonic mitotic cell cycle.

Identifier: GO:0045976
Synonyms: down regulation of progression through embryonic mitotic cell cycle; down-regulation of progression through embryonic mitotic cell cycle; downregulation of progression through embryonic mitotic cell cycle; negative regulation of embryonic mitotic cell cycle; negative regulation of embryonic mitotic cell cycle progression; negative regulation of progression through embryonic mitotic cell cycle
Parent terms: is a regulation of mitotic cell cycle, embryonic; is a negative regulation of mitotic cell cycle
Regulates: negatively regulates mitotic cell cycle, embryonic
Aspect: biological process
Evidence codes: IEA electronic annotation

Genes annotated directly (2):
- CTNNB1 (catenin beta 1): involved in, IEA
- FZD3 (frizzled class receptor 3): involved in, IEA
